head morphogenesis
Xenopus tropicalis, Gene Ontology annotations

The process in which the anatomical structures of the head are generated and organized. The head is the anterior-most division of the body.

Identifier: GO:0060323
Parent terms: is a anatomical structure morphogenesis; part of body morphogenesis; part of head development
Aspect: biological process
Evidence codes: IEA electronic annotation; IMP mutant phenotype

Genes annotated directly (3):
- ankrd11 (ankyrin repeat domain 11): acts upstream of or within, IEA
- magoh (mago homolog, exon junction complex subunit): acts upstream of or within, IMP PMID:14745953
- skida1 (SKI/DACH domain containing 1): acts upstream of or within, IMP PMID:17112317
